Transcription factor: ZNF277 (zinc finger protein 277)
Species: Homo sapiens
Database: ChEA3 tissue library, other lower GI
Content: genes co-expressed with the factor in samples of this tissue

Co-expressed genes (300):
STX17, MTHFD2L, RP11-33B1.1, RP11-113D6.10, RP3-449O17.1, PIGB, XRN1, EEF1DP1, CDKAL1, SMG1P7, TYW3, PDCL, SLC25A53, RP11-113C12.4, ZYG11A, CHMP1B2P, ESCO1, TEX14, VENTX, ALG1L13P, RP11-173G21.1, H2BC15, PUDPP2, CCDC18, BBIP1,
ZNF564, ZNF273, ZNF527, CWF19L1, XXBAC-BPG32J3.22, SLC25A30, XXBAC-BPG111L9.8, GNB5, ZNF788P, ACADL, SAA3P, RPS3AP30, RPL12P16, B3GALT1, PTGR2, GOLGA6D, RP11-15G8.1, MAJIN, MTND2P16, RBMX2P2, MCPH1, AC002984.2, CYCSP45, H4C16, ZNF684,
CISD2, H2BC4, BCDIN3D, RP11-452D2.2, ACTR6, RASGEF1B, MTHFD2P1, KCNE1, ZNF138, ZNF529, ZNF490, PPM1K, RP11-421N8.1, SCAND3, LILRA4, SPTLC1P5, NBEAP1, RPRML, RP11-122G18.7, NBPF13P, PRMT9, NANOS1, GRK1, GPATCH2, PMAIP1,
RP11-490K7.4, AKAP17BP, UBE2Q2P2, SLC30A8, SPP2, ZNF586, RRN3P1, RPAP3, RP11-159H3.1, BORCS5, ZNF846, MAPDA, GPR158, SDR42E2, RPL7AP60, ESR2, AANAT, KIF6, MIP, ZNF595, RP11-552E4.3, BMP2KL, AARD, SEMA6B, ZFP30,
VRK2, THAP2, SCGB3A1, MYNN, RP11-345J4.3, ING1, RP11-700P18.2, CCDC91, SLC38A6, FAM27E3, DYNC1LI1, C8orf44, SPRTN, FANCD2OS, RBM48, ZNF765, BMS1P11, ZC3H6, CCL22, HELQ, RP11-67P15.1, GTF2H2, CASP8, GTF2H2C, H4C5,
MTREX, ZNF200, DNAJC24, SUZ12P1, TVP23C, GINS4, XIAP, LCA5L, AC243687.1, SLC9A7, MACROD2, CTD-2026D20.3, AC093642.5, RASGRP3, CD160, SUGT1, H2BC9, RP5-877J2.1, ZNF100, GGTLC2, CCDC180, PTPN2, SPDYE7P, ZCCHC7, EMC3-AS1,
ANKRD20A3P, UTP15, SNAPC1, MNAT1, EYA1, GUSBP1, TDRKH, SDAD1P1, POU4F2, ICAM2, ZNF141, SYNPO2L, H2BC8, CD180, H2BC18, CR1L, CCDC186, PACRGL, MISO1, SHQ1, BMS1P9, TM2D1, SEC14L4, DHX29, THUMPD3,
RP11-62H7.2, C8orf34, MROH8, MTCYBP16, RP11-546B8.3, RSBN1, CTD-2384B9.1, GAPDHP72, MRPS18AP1, PLA2G4D, ADGRV1, ZNF80, GOLGA6A, OAZ3, AKTIP, ARIH2OS, RPL31P11, ZNF493, FAM227B, NPFFR1, FUT8, KIAA1143, BTBD8, FAM204A, ASCL5,
CDKL1, DUXAP7, SENP7, C19orf81, LPO, CCDC121, GLB1L3, ZNF525, ITSN2, SRFBP1, NDUFAF7, NAT16, AC006042.8, PRPF18, ZNF625, MTERF1, ZKSCAN7, AC063976.7, KB-1683C8.1, ZNF816, NLRP11, APIP, ZNF540, HAUS1, SLC25A51,
H4C8, CLDND2, ALOX12P2, TNFSF13B, TBC1D31, MDM2, POPDC1, OSBPL6, ESCO2, ZNF669, NVL, CLIC3, KATNAL2, ZNF66, METTL4, FAM86HP, AL356053.1, ZNF717, RP11-709A23.2, PLEKHM3, PPP2R3C, CTD-2021A8.2, CCDC90B, UNC93B6, DDX10P1,
INO80D, ZNF140, BCLAF3, RP11-81A22.5, OR7E38P, UTS2B, IRAK1BP1, C21orf91, TNIP3, PDP2, RP11-114H24.4, DNAJC27, IFT25, TCTN2, RSF1, LPAR6, FRRS1L, TMEM209, IQCH, DDX12P, THAP9, RP11-188C12.2, CEP135, AP000687.1, DLX3,
TMEM41B, LRRC49, QPCTL, ADRB2, ZNF716, RPL23AP82, SMIM14, ITGB3BP, LEMD1, NKAPP1, ZNF197, DNAI4, NR1I3, PGGT1B, ZNF566, PAAF1, RP11-365F18.3, B3GNT6, TSTD3P, TXK, TEX10, FBXL13, CASS4, TMED7-TICAM2, CSF2RA
